acceptance
Homo sapiens, Harmonizome dataset GeneRIF Biological Term Annotations

Set type: biological term
Association: gene-biological term associations from literature-supported statements describing functions of genes
Measurement: association by literature curation

Genes (15):
HLA-C IFNG OPRM1 HLA-DRB1 HTR1A TGFB1 HLA-DQB1 SLC6A4 CD86 FOXP3 TFAP2B TNFSF13B COMT IDO1 HLA-G
